microRNA set: Cdnf
Species: Mus musculus
Database: miEAA, miRTarBase mature

microRNAs (15):
mmu-miR-539-5p, mmu-miR-409-5p, mmu-miR-3082-5p, mmu-miR-370-3p, mmu-miR-1195, mmu-miR-804, mmu-miR-298-5p, mmu-miR-3089-5p, mmu-miR-876-5p, mmu-miR-1946a, mmu-miR-1199-5p, mmu-miR-709, mmu-miR-665-3p, mmu-miR-546, mmu-miR-759
